BIOCARTA_EPHA4_PATHWAY
Mus musculus, MSigDB 2026.2.Mm, BioCarta pathways

Eph Kinases and ephrins support platelet aggregation. Eph kinases are a family of receptor tyrosine kinases with an extracellular domain that binds their ligand, the ephrins, and an intracellular kinase domain. The ephrins are also expressed on the cell surface, so that interaction between Eph kinases and ephrins occurs at the interface between neighboring cells. Binding of ephrins to Eph kinases stimulates signaling in both directions across the interface between cells, in both the receptor expressing and the ligand expressing cells. Eph kinases and ephrins are involved in several biological processes, and their role in neuronal development has been extensively examined. Both Eph kinases (EphA4 and EphB1) and ephrins (ephrinB1) are expressed on platelets, suggesting activation of eph kinases by ephrins may play a role in clotting when platelets are brought into close proximity in the developing clot. Platelet activation progresses in stages with an early stage that is stimulated by soluble factors like ADP acting through GPCRs and is reversible and later stages with stronger interaction between platelets that may require interact between Eph kinases and ephrins. One of the molecular targets of signaling by Eph kinases and ephrins is the actin cytoskeleton, which also plays a role in platelet activation. Clustering Eph kinases or ephrins in platelets stimulated cytoskeletal changes as well as other markers of platelet activation during clotting such as secretion of alpha-granules to release clotting factors. Clustering ephrins together activated Rap1b, a ras gene family member that may regulate integrins. Platelet activation caused Eph kinases to bind to src family members Fyn and Lyn and also with the cell adhesion molecule L1. Failure of the ephrins/Eph kinase pathway to function normally in platelets may result in loosely associated platelets and improper clot formation. Eph kinases and ephrins are also expressed on the vascular wall by endothelial cells, suggesting that signaling by these proteins may also play a role in the interaction of platelets with the vascular wall and clot formation in the vasculature.

Members (9):
Acta1 Ephb1 Rap1b Itga1 Itgb1 Epha4 Lyn Selp Fyn
